autosomal recessive distal renal tubular acidosis 3 with or without sensorineural hearing loss
Drosophila melanogaster, Alliance of Genome Resources disease annotations

A renal tubular transport disease characterized by the failure of the kidney to produce an appropriately acid urine in the presence of systemic metabolic acidosis or after acid loading, due to failure of hydrogen ion secretion or bicarbonate reabsorption in the distal nephron that has material basis in homozygous mutation in the ATP6N1B gene on chromosome 7q34.

Identifier: DOID:0061166
Synonyms: distal renal tubular acidosis 3, autosomal recessive; DRTA3; RENAL TUBULAR ACIDOSIS, DISTAL, 3, WITH OR WITHOUT SENSORINEURAL HEARING LOSS; RTADR
Parent terms: is a autosomal recessive disease; is a sensorineural hearing loss; is a Distal Renal Tubular Acidosis
Evidence codes: IEA electronic annotation

Associated genes (5):
- Vha100-2 (Vacuolar H[+] ATPase 100kD subunit 2): implicated via orthology, IEA based on ATP6V0A4 (Hsa)
- Vha100-3 (Vacuolar H[+] ATPase 100kD subunit 3): implicated via orthology, IEA based on ATP6V0A4 (Hsa)
- Vha100-5 (Vacuolar H[+] ATPase 100kD subunit 5): implicated via orthology, IEA based on ATP6V0A4 (Hsa)
- Vha100-1 (Vacuolar H[+] ATPase 100kD subunit 1): implicated via orthology, IEA based on ATP6V0A4 (Hsa)
- Vha100-4 (Vacuolar H[+] ATPase 100kD subunit 4): implicated via orthology, IEA based on ATP6V0A4 (Hsa)
